WWM1
Saccharomyces cerevisiae, YeastEnrichr library PPI Hubs BioGRID 2018

Set type: interaction partners of the named gene

Genes (72):
- AAT2 (aspartate transaminase AAT2)
- ADE12 (adenylosuccinate synthase)
- ADK1 (adenylate kinase ADK1)
- ARP2 (actin-related protein 2)
- BNA5 (kynureninase)
- BNI1 (formin BNI1)
- CBK1 (serine/threonine protein kinase CBK1)
- CMD1 (calmodulin)
- CTK1 (cyclin-dependent serine/threonine protein kinase CTK1)
- DFR1 (dihydrofolate reductase)
- DHH1 (DExD/H-box ATP-dependent RNA helicase DHH1)
- DOG2 (2-deoxyglucose-6-phosphatase)
- DSK2 (ubiquitin domain-containing protein DSK2)
- DUS1 (tRNA dihydrouridine synthase)
- ENO2 (phosphopyruvate hydratase ENO2)
- FMP40 (Fmp40p)
- FRD1 (fumarate reductase)
- FRK1 (protein kinase FRK1)
- GAL80 (transcription regulator GAL80)
- GCD7 (translation initiation factor eIF2B subunit beta)
- GOR1 (glyoxylate reductase)
- GPH1 (glycogen phosphorylase)
- GPM3 (phosphoglycerate mutase family protein GPM3)
- HCR1 (translation initiation factor eIF3 core subunit j)
- HEM13 (coproporphyrinogen oxidase)
- IMD2 (IMP dehydrogenase IMD2)
- KCC4 (serine/threonine protein kinase)
- LHP1 (tRNA maturation protein LHP1)
- LSB1 (Lsb1p)
- LSB3 (Lsb3p)
- LYS21 (homocitrate synthase LYS21)
- MDH3 (malate dehydrogenase MDH3)
- MEK1 (serine/threonine protein kinase MEK1)
- MKK1 (mitogen-activated protein kinase kinase MKK1)
- MLS1 (malate synthase MLS1)
- MRX18 (17-beta-hydroxysteroid dehydrogenase-like protein)
- MVP1 (Mvp1p)
- NPL3 (mRNA-binding protein NPL3)
- NPT1 (nicotinate phosphoribosyltransferase)
- PAI3 (Pai3p)
- PCK1 (phosphoenolpyruvate carboxykinase PCK1)
- PRP2 (DEAH-box RNA-dependent ATPase PRP2)
- PTP1 (tyrosine protein phosphatase PTP1)
- PYC1 (pyruvate carboxylase 1)
- RNR4 (ribonucleotide-diphosphate reductase subunit RNR4)
- RPC37 (DNA-directed RNA polymerase III subunit C37)
- RPS14A (40S ribosomal protein uS11 RPS14A)
- RRD1 (peptidylprolyl isomerase RRD1)
- RSP5 (NEDD4 family E3 ubiquitin-protein ligase)
- SBP1 (Sbp1p)
- SCH9 (serine/threonine protein kinase SCH9)
- SIP2 (Sip2p)
- SLA1 (cytoskeletal protein-binding protein SLA1)
- SMK1 (mitogen-activated protein kinase SMK1)
- SMT3 (SUMO family protein SMT3)
- SRO9 (Sro9p)
- SRP1 (karyopherin alpha)
- STM1 (Stm1p)
- TAL1 (sedoheptulose-7-phosphate:D-glyceraldehyde-3-phosphate transaldolase TAL1)
- TCP1 (chaperonin-containing T-complex alpha subunit TCP1)
- TES1 (palmitoyl-CoA hydrolase)
- TKL1 (transketolase TKL1)
- UBI4 (ubiquitin)
- UBP10 (ubiquitin-specific protease UBP10)
- WWM1 (Wwm1p)
- YDR061W (uncharacterized protein)
- YGR111W (uncharacterized protein)
- YHL042W (uncharacterized protein)
- YIL060W (uncharacterized protein)
- YJR096W (aldo-keto reductase superfamily protein)
- YPL257W-A (gag protein)
- YSC84 (Ysc84p)
